Organism: Homo sapiens
Source: Enrichr library PFOCR Pathways 2023
Set type: genes read from a pathway figure of a published paper
Resource: https://pfocr.wikipathways.org/

Genes (9):
- RUNX2 (RUNX family transcription factor 2)
- AKT2 (AKT serine/threonine kinase 2)
- AKT1 (AKT serine/threonine kinase 1)
- S1PR2 (sphingosine-1-phosphate receptor 2)
- S1PR1 (sphingosine-1-phosphate receptor 1)
- SMAD5 (SMAD family member 5)
- SMAD1 (SMAD family member 1)
- C3 (complement C3)
- SMAD4 (SMAD family member 4)

Gene list: PMC7567953 F2
Study: PMC7567953
